Disease: anterior segment dysgenesis 3
Species: Homo sapiens
Database: Alliance of Genome Resources disease annotations
Description: An anterior segment dysgenesis that has material basis in heterozygous mutation in the FOXC1 gene on chromosome 6p25.
Identifier: DOID:0080608
Synonyms: ASGD3; FOXC1-RELATED ANTERIOR SEGMENT DYSGENESIS; glaucoma iridogoniodysplasia, familial; IGDA; IRID 1; IRID1
Parent terms: is a autosomal dominant disease; is a anterior segment dysgenesis; is a glaucoma
Evidence codes: IAGP association of genotype and phenotype

Associated genes (1):
- FOXC1 (forkhead box C1): implicated, IAGP
